# lipoprotein metabolic process

Organism: Escherichia coli K-12
Source: Gene Ontology annotations
Aspect: biological process
Evidence codes: IMP mutant phenotype

The chemical reactions and pathways involving any conjugated, water-soluble protein in which the covalently attached nonprotein group consists of a lipid or lipids.

Genes annotated directly (1):
- lolB (outer membrane lipoprotein LolB): acts upstream of or within, IMP PMID:9384574

Further genes annotated to more specific terms (2):
- lnt (apolipoprotein N-acyltransferase)
- lgt (phosphatidylglycerol--prolipoprotein diacylglyceryl transferase)

Identifier: GO:0042157
Synonyms: lipoprotein metabolism
Parent terms: is a protein metabolic process
Child terms with annotated genes: lipoprotein biosynthetic process (2)
